Phenotype: Type I diabetes mellitus
Species: Homo sapiens
Database: Human Phenotype Ontology gene annotations
Description: A chronic condition in which the pancreas produces little or no insulin. Type I diabetes mellitus is manifested by the sudden onset of severe hyperglycemia with rapid progression to diabetic ketoacidosis unless treated with insulin.
Identifier: HP:0100651
Synonyms: Diabetes mellitus Type I; Juvenile diabetes mellitus; Type 1 diabetes; Type I diabetes
Parent terms: is a Diabetes mellitus

Genes with this phenotype in their diseases (77):
- ABCC8 (ATP binding cassette subfamily C member 8): Autosomal dominant hyperinsulinism due to SUR1 deficiency (ORPHA:276575, very rare); diabetes mellitus, permanent neonatal 3 (OMIM:618857, 1/1)
- ADA2 (adenosine deaminase 2): deficiency of adenosine deaminase 2 (OMIM:615688, 1/9)
- AIRE (autoimmune regulator): Autoimmune polyendocrinopathy type 1 (ORPHA:3453, frequent); autoimmune polyendocrine syndrome type 1 (OMIM:240300, 2/15)
- CAT (catalase): Acatalasemia (ORPHA:926, very rare)
- CAV1 (caveolin 1): partial lipodystrophy, congenital cataracts, and neurodegeneration syndrome (OMIM:606721, 2/3)
- CBLB (Cbl proto-oncogene B): autoimmune disease, multisystem, infantile-onset, 3 (OMIM:620430, 2/3)
- CD274 (CD274 molecule): infantile onset multisystem autoimmune disease 5 (OMIM:621235, 2/2)
- CLCNKB (chloride voltage-gated channel Kb): Gitelman syndrome (ORPHA:358, very rare)
- CORIN (corin, serine peptidase): Preeclampsia (ORPHA:275555, very rare)
- CTLA4 (cytotoxic T-lymphocyte associated protein 4): Autoimmune lymphoproliferative syndrome due to CTLA4 haploinsuffiency (ORPHA:436159, occasional)
- DCAF17 (DDB1 and CUL4 associated factor 17): Woodhouse-Sakati syndrome (OMIM:241080, 1/1)
- DMXL2 (Dmx like 2): polyendocrine-polyneuropathy syndrome (OMIM:616113, 3/3)
- DNAJC3 (DnaJ heat shock protein family (Hsp40) member C3): juvenile-onset diabetes mellitus-central and peripheral neurodegeneration syndrome (OMIM:616192, 5/5)
- DNASE2 (deoxyribonuclease 2, lysosomal): autoinflammatory-pancytopenia syndrome due to DNASE2 deficiency (OMIM:619858, 1/3)
- DUT (deoxyuridine triphosphatase): bone marrow failure and diabetes mellitus syndrome (OMIM:620044, 4/4)
- EDA (ectodysplasin A): X-linked hypohidrotic ectodermal dysplasia (ORPHA:181, occasional)
- EDA2R (ectodysplasin A2 receptor): X-linked hypohidrotic ectodermal dysplasia (ORPHA:181, occasional)
- EIF2AK3 (eukaryotic translation initiation factor 2 alpha kinase 3): Wolcott-Rallison syndrome (OMIM:226980)
- FDXR (ferredoxin reductase): multiple mitochondrial dysfunctions syndrome 9B (OMIM:620887, 1/1)
- FLT1 (fms related receptor tyrosine kinase 1): Preeclampsia (ORPHA:275555, very rare)
- FOXP3 (forkhead box P3): immune dysregulation-polyendocrinopathy-enteropathy-X-linked syndrome (OMIM:304790, 7/28); Immune dysregulation-polyendocrinopathy-enteropathy-X-linked syndrome (ORPHA:37042, frequent)
- GCK (glucokinase): permanent neonatal diabetes mellitus 1 (OMIM:606176, 3/3)
- GFM2 (GTP dependent ribosome recycling factor mitochondrial GFM2): combined oxidative phosphorylation deficiency 39 (OMIM:618397, 2/2)
- GOSR2 (golgi SNAP receptor complex member 2): muscular dystrophy, congenital, with or without seizures (OMIM:620166, 1/2)
- GPR35 (G protein-coupled receptor 35): Primary sclerosing cholangitis (ORPHA:171, occasional)
- HLA-DQA1 (major histocompatibility complex, class II, DQ alpha 1): celiac disease (OMIM:212750)
- HLA-DQB1 (major histocompatibility complex, class II, DQ beta 1): celiac disease (OMIM:212750)
- HNF1A (HNF1 homeobox A): type 1 diabetes mellitus 20 (OMIM:612520)
- HR (HR lysine demethylase and nuclear receptor corepressor): Alopecia universalis (ORPHA:701, very rare)
- IL18BP (interleukin 18 binding protein): hepatitis, fulminant viral, susceptibility to (OMIM:618549, 1/1)
- IL2RA (interleukin 2 receptor subunit alpha): immunodeficiency due to CD25 deficiency (OMIM:606367, 1/1)
- INS (insulin): type 1 diabetes mellitus 2 (OMIM:125852, 2/2); diabetes mellitus, permanent neonatal 4 (OMIM:618858)
- ITCH (itchy E3 ubiquitin protein ligase): syndromic multisystem autoimmune disease due to ITCH deficiency (OMIM:613385, 2/11); Syndromic multisystem autoimmune disease due to Itch deficiency (ORPHA:228426, occasional)
- KCNJ11 (potassium inwardly rectifying channel subfamily J member 11): Autosomal dominant hyperinsulinism due to Kir6.2 deficiency (ORPHA:276580, very rare); diabetes mellitus, permanent neonatal 2 (OMIM:618856)
- KCTD1 (potassium channel tetramerization domain containing 1): Scalp-ear-nipple syndrome (ORPHA:2036, frequent)
- LRBA (LPS responsive beige-like anchor protein): combined immunodeficiency due to LRBA deficiency (OMIM:614700, 3/9)
- MIA3 (MIA SH3 domain ER export factor 3): odontochondrodysplasia 2 with hearing loss and diabetes (OMIM:619269, 4/4)
- MMP14 (matrix metallopeptidase 14): Multicentric osteolysis-nodulosis-arthropathy spectrum (ORPHA:371428, occasional)
- MMP2 (matrix metallopeptidase 2): Multicentric osteolysis-nodulosis-arthropathy spectrum (ORPHA:371428, occasional)
- MST1 (macrophage stimulating 1): Primary sclerosing cholangitis (ORPHA:171, occasional)
- MT-CO1 (mitochondrially encoded cytochrome c oxidase I): MELAS (ORPHA:550, occasional)
- MT-CO2 (mitochondrially encoded cytochrome c oxidase II): MELAS (ORPHA:550, occasional)
- MT-CO3 (mitochondrially encoded cytochrome c oxidase III): MELAS (ORPHA:550, occasional)
- MT-ND1 (mitochondrially encoded NADH dehydrogenase 1): MELAS (ORPHA:550, occasional)
- MT-ND4 (mitochondrially encoded NADH dehydrogenase 4): MELAS (ORPHA:550, occasional)
- MT-ND5 (mitochondrially encoded NADH dehydrogenase 5): MELAS (ORPHA:550, occasional)
- MT-ND6 (mitochondrially encoded NADH dehydrogenase 6): MELAS (ORPHA:550, occasional)
- MT-TE (mitochondrially encoded tRNA glutamic acid): Myopathy and diabetes mellitus (ORPHA:2596, very frequent)
- MT-TF (mitochondrially encoded tRNA phenylalanine): MELAS (ORPHA:550, occasional)
- MT-TH (mitochondrially encoded tRNA histidine): MELAS (ORPHA:550, occasional)
- MT-TL1 (mitochondrially encoded tRNA leucine 1 (UUA/G)): MELAS (ORPHA:550, occasional)
- MT-TQ (mitochondrially encoded tRNA glutamine): MELAS (ORPHA:550, occasional)
- MT-TS1 (mitochondrially encoded tRNA serine 1 (UCN)): MELAS (ORPHA:550, occasional)
- MT-TS2 (mitochondrially encoded tRNA serine 2 (AGU/C)): MELAS (ORPHA:550, occasional)
- MT-TW (mitochondrially encoded tRNA tryptophan): MELAS (ORPHA:550, occasional)
- NAF1 (nuclear assembly factor 1 ribonucleoprotein): pulmonary fibrosis and/or bone marrow failure syndrome, telomere-related, 7 (OMIM:620365, 1/5)
- NEK8 (NIMA related kinase 8): Renal-hepatic-pancreatic dysplasia (ORPHA:294415, frequent)
- NEUROG3 (neurogenin 3): Enteric anendocrinosis (ORPHA:83620, frequent)
- NPHP3 (nephrocystin 3): Renal-hepatic-pancreatic dysplasia (ORPHA:294415, frequent)
- PDCD1 (programmed cell death 1): autoimmune disease with susceptibility to mycobacterium tuberculosis (OMIM:621004, 1/1)
- PI4KA (phosphatidylinositol 4-kinase alpha): Combined immunodeficiency-multiple intestinal atresia (ORPHA:436252, very rare)
- PSTPIP1 (proline-serine-threonine phosphatase interacting protein 1): PAPA syndrome (ORPHA:69126, occasional)
- RNU6ATAC (RNA, U6atac small nuclear): Mendez-Johnson immunoneurologic syndrome (OMIM:621585, 8/8)
- SEMA4D (semaphorin 4D): Primary sclerosing cholangitis (ORPHA:171, occasional)
- SLC12A3 (solute carrier family 12 member 3): Gitelman syndrome (ORPHA:358, very rare)
- SLC29A3 (solute carrier family 29 member 3): H syndrome (OMIM:602782, 13/14)
- SLC37A4 (solute carrier family 37 member 4): congenital disorder of glycosylation, type IIw (OMIM:619525, 1/1)
- SPI1 (Spi-1 proto-oncogene): agammaglobulinemia 10, autosomal dominant (OMIM:619707, 1/6)
- STAT1 (signal transducer and activator of transcription 1): STAT1-related autoimmune enteropathy and endocrinopathy-susceptibility to chronic infections syndrome (ORPHA:391487, frequent)
- STAT3 (signal transducer and activator of transcription 3): STAT3-related early-onset multisystem autoimmune disease (OMIM:615952, 2/13)
- STOX1 (storkhead box 1): Preeclampsia (ORPHA:275555, very rare)
- STUB1 (STIP1 homology and U-box containing protein 1): Autosomal recessive cerebellar ataxia due to STUB1 deficiency (ORPHA:412057, very rare)
- TCF4 (transcription factor 4): Primary sclerosing cholangitis (ORPHA:171, occasional)
- TKT (transketolase): Transketolase deficiency (ORPHA:488618, occasional)
- TLR8 (toll like receptor 8): immunodeficiency 98 with autoinflammation, X-linked (OMIM:301078, 1/6)
- TTC7A (tetratricopeptide repeat domain 7A): Combined immunodeficiency-multiple intestinal atresia (ORPHA:436252, very rare)
- ZNF808 (zinc finger protein 808): pancreatic agenesis 3 (OMIM:620991, 15/15)
